microRNA set: ITM2BP1
Species: Homo sapiens
Database: miEAA, NPInter precursor

microRNAs (1):
hsa-mir-6838
